Organism: Homo sapiens
Source: Harmonizome dataset GO Molecular Function Annotations 2015
Set type: molecular function

Genes (9):
PRODH, MTRR, DAO, AGPS, AIFM1, MICAL3, MICAL1, MICAL2, CRY2

Set: fad binding
Interacting selectively and non-covalently with the oxidized form, FAD, of flavin-adenine dinucleotide, the coenzyme or the prosthetic group of various flavoprotein oxidoreductase enzymes. (Gene Ontology, GO_0071949)
Link: http://amigo.geneontology.org/amigo/term/GO:0071949
